Organism: Rattus norvegicus
Source: Gene Ontology annotations
Aspect: molecular function
Evidence codes: IDA direct assay; IEA electronic annotation; ISO sequence orthology

Genes annotated directly (4):
- Agr2 (anterior gradient 2, protein disulphide isomerase family member): enables, IEA; ISO
- Agrn (agrin): enables, IDA PMID:8693000
- Dag1: enables, IEA; ISO
- Dmd (dystrophin): enables, IEA; ISO

Genes annotated directly: enables, ISO (10):
- Snta1 (syntrophin, alpha 1)
- Clasp1 (cytoplasmic linker associated protein 1)
- Agr3 (anterior gradient 3, protein disulphide isomerase family member)
- Plec (plectin)
- Vcl (vinculin)
- Clasp2 (cytoplasmic linker associated protein 2)
- Map2 (microtubule-associated protein 2)
- Large2 (LARGE xylosyl- and glucuronyltransferase 2)
- Fkrp (fukutin related protein)
- Hspg2 (heparan sulfate proteoglycan 2)

GO term: dystroglycan binding
Binding to dystroglycan, a glycoprotein found in non-muscle tissues as well as in muscle tissues, often in association with dystrophin. The native dystroglycan cleaved into two non-covalently associated subunits, alpha (N-terminal) and beta (C-terminal).
Identifier: GO:0002162
Parent terms: is a protein binding
